# PMC9936693-40001 2022 979 MOESM2 ESM.xlsx-Sheet3-AURKA AURKA

Organism: Homo sapiens
Source: Enrichr library Rummagene kinases
Set type: gene sets mined from supplementary tables of open-access papers
Resource: https://rummagene.com/

Genes (99):
HOXC10, TROAP, TK1, C1QL4, FOXD1, PYCR1, PRC1, TPX2, HOXA6, HOXC5, NEK2, CDX2, SLC35F2, DEPDC1, KIFC1, GART, CCT5, SSRP1, RCC1, ESPL1, CDT1, EN2, BIRC5, HOXA5, KIF4A,
CDCA3, HOXC13, MNX1, HOXB4, HOXB5, HOXB6, MCM7, TEDC2, PAICS, RAD54L, PLK1, CEP55, LMNB2, RRM2, IQGAP3, KRT18, TEAD4, CDC45, CCT6A, TICRR, CDCA8, HOXA13, HOXA3, TUBA1C, CDC25A,
HOXC6, CENPA, TRIP13, CDC6, HOXD13, ZWINT, KIF23, MELK, MYBL2, AURKB, FOXM1, PBK, KIF2C, HOXB3, TOP2A, CCNB1, RACGAP1, HOXA11, CDCA5, KIF18B, CCT3, PIMREG, HOXB8, HOXA10, HOXD4,
PLAC1, CDK1, HOXD8, HOXC8, TYMS, LRRC59, MCIDAS, KIF20A, DTL, BUB1, PKMYT1, CDC25C, HOXB7, SP6, HOXA7, HJURP, KIF4B, EXO1, CCNB2, PHB1, CCNO, CDC20, HOXC9, SAPCD2

Study: PMC9936693
